IL18BP (Homo sapiens): relations recorded in MSigDB transcription factor motif sets

IL18BP has its expression controlled by ETV4; GABPA; GABPB2; IRF1; IRF7; IRF8; STAT3; STAT5B.